Organism: Homo sapiens
Source: Gene Ontology annotations
Aspect: molecular function
Evidence codes: EXP inferred from experiment; IBA biological aspect of ancestor; IDA direct assay; IEA electronic annotation; ISS sequence or structural similarity; TAS traceable author statement

Genes annotated directly (2):
- AS3MT: enables, EXP PMID:16407288; IDA PMID:25997655; TAS; IEA; 2 more
- HEMK2: enables, IDA PMID:25997655

GO term: arsenite methyltransferase activity
Catalysis of the reaction: S-adenosyl-L-methionine + arsenite = S-adenosyl-L-homocysteine + methylarsonate.
Identifier: GO:0030791
Parent terms: is a S-adenosylmethionine-dependent methyltransferase activity
